Organism: Bos taurus
Source: Gene Ontology annotations
Aspect: biological process
Evidence codes: IEA electronic annotation

Genes annotated directly (1):
- CYP1A2 (cytochrome P450 family 1 subfamily A member 2): involved in, IEA

GO term: alkaloid metabolic process
The chemical reactions and pathways involving alkaloids, nitrogen containing natural products which are not otherwise classified as peptides, nonprotein amino acids, amines, cyanogenic glycosides, glucosinolates, cofactors, phytohormones or primary metabolites (such as purine or pyrimidine bases).
Identifier: GO:0009820
Synonyms: alkaloid metabolism
Parent terms: is a metabolic process
